Disease: immunodeficiency, common variable, 6
Species: Homo sapiens
Database: GenCC gene-disease validity submissions
Identifier: MONDO:0013286

Genes (1):
- CD81 (CD81 molecule): limited (autosomal recessive, ClinGen) PMID:1383329 PMID:1695320; limited (unknown, Labcorp Genetics (formerly Invitae)) PMID:20237408 PMID:25739915
